Organism: Homo sapiens
Source: DisGeNET, all sources
Class: Disease or Syndrome

Score 0.1 to 0.3 (8):
- DHCR7 (7-dehydrocholesterol reductase)
- HADHA (hydroxyacyl-CoA dehydrogenase trifunctional multienzyme complex subunit alpha)
- NOTCH2 (notch receptor 2)
- SHPK (sedoheptulokinase)
- VPS33B (VPS33B late endosome and lysosome associated)
- NEUROG3 (neurogenin 3)
- VIPAS39 (VPS33B interacting protein, apical-basolateral polarity regulator, spe-39 homolog)
- VMA22 (vacuolar ATPase assembly factor VMA22)

Score below 0.1, mostly text-mined (50):
ABCB4, ATP8B1, ABCB11, NR1H4, NR1I2, TJP2, HSD3B7, APOE, ARR3, CASR, CTF1, CXADR, CYP2E1, CYP7A1, CYP27A1, DMD, F2R, F3, FECH, GGT1, GH1, GPT, NR3C1, GSK3B, IL17A,
CXCL10, LCAT, PRKAR1A, SPG7, TGFB1, BEST1, RIPK1, TNFRSF10B, FGF19, NR1I3, TRIM13, MSLN, SLCO1B1, SIRT1, GGTLC1, SLC51B, ATP8B3, ATP11C, CXADRP1, GGTLC5P, GGTLC3, GGT2P, GGTLC4P, MIR873, LOC102724197

Disease: Cholestatic liver disease
UMLS: C0860204
